Organism: Homo sapiens
Source: Harmonizome dataset GO Molecular Function Annotations
Set type: molecular function
Association: gene-molecular function associations from curated gene annotations
Measurement: association by literature curation

Genes (4):
KCNH2, PINK1, DNAJA1, HSPA8

Gene list: c3hc4-type ring finger domain binding
Interacting selectively and non-covalently with a C3HC4-type zinc finger domain of a protein. The C3HC4-type zinc finger is a variant of RING finger, is a cysteine-rich domain of 40 to 60 residues that coordinates two zinc ions, and has the consensus sequence: C-X2-C-X(9-39)-C-X(1-3)-H-X(2-3)-C-X2-C-X(4-48)-C-X2-C, where X is any amino acid. Many proteins containing a C3HC4-type RING finger play a key role in the ubiquitination pathway. (Gene Ontology, GO_0055131)
Link: http://amigo.geneontology.org/amigo/term/GO:0055131
